Organism: Macaca mulatta
Source: Gene Ontology annotations
Aspect: cellular component
Evidence codes: IEA electronic annotation

Genes annotated directly (1):
- SLC2A1 (solute carrier family 2 member 1): part of, IEA

GO term: glucose transporter complex
A protein complex facilitating glucose transport into, out of or within a cell, or between cells.
Identifier: GO:1990350
Parent terms: is a transporter complex
